cellular response to interferon-gamma
Homo sapiens, miEAA, miRPathDB GO Biological process mature

microRNAs (3):
hsa-miR-146a-5p hsa-miR-155-5p hsa-miR-17-3p
